Organism: Mus musculus
Source: miEAA, GO Annotations indirect mature

microRNAs (45):
mmu-miR-376c-3p, mmu-miR-466q, mmu-miR-466k, mmu-miR-669f-3p, mmu-miR-466e-5p, mmu-miR-669m-3p, mmu-miR-546, mmu-miR-3108-5p, mmu-miR-466a-3p, mmu-miR-709, mmu-miR-466d-3p, mmu-miR-3471, mmu-miR-466p-5p, mmu-miR-1839-5p, mmu-miR-199b-3p, mmu-miR-1194, mmu-miR-876-5p, mmu-miR-666-3p, mmu-miR-297c-5p, mmu-miR-466e-3p, mmu-miR-7b-5p, mmu-miR-590-3p, mmu-miR-1188-5p, mmu-miR-466f-5p, mmu-miR-3106-5p,
mmu-miR-323-5p, mmu-miR-1198-5p, mmu-miR-466f, mmu-miR-297b-5p, mmu-miR-297b-3p, mmu-miR-466a-5p, mmu-miR-466n-3p, mmu-miR-1187, mmu-miR-493-3p, mmu-miR-3102-5p, mmu-miR-199a-3p, mmu-miR-511-3p, mmu-miR-466l-5p, mmu-miR-713, mmu-miR-24-3p, mmu-miR-297a-5p, mmu-miR-467g, mmu-miR-466d-5p, mmu-miR-298-5p, mmu-miR-466i-5p

microRNA set: exo-alpha-sialidase activity (GO:0004308)
